UTP:glucose-1-phosphate uridylyltransferase activity
Rattus norvegicus, Gene Ontology annotations

Catalysis of the reaction: alpha-D-glucose 1-phosphate + UTP = diphosphate + UDP-D-glucose.

Identifier: GO:0003983
Parent terms: is a UTP-monosaccharide-1-phosphate uridylyltransferase activity
Aspect: molecular function
Evidence codes: IBA biological aspect of ancestor; IDA direct assay; IEA electronic annotation; ISO sequence orthology

Genes annotated directly (1):
- Ugp2 (UDP-glucose pyrophosphorylase 2): enables, IDA PMID:4374936; IDA PMID:6331395; IEA; IBA; 1 more
